# AKT3 (AKT serine/threonine kinase 3)

Organism: Homo sapiens
Source: KEA3, PhosphoSitePlus 2021 library
Content: substrates from PhosphoSitePlus

Substrates (10):
- ADAR (adenosine deaminase RNA specific)
- ADARB1 (adenosine deaminase RNA specific B1)
- AGO2 (argonaute RISC catalytic component 2)
- BRAF (B-Raf proto-oncogene, serine/threonine kinase)
- EMSY (EMSY transcriptional repressor, BRCA2 interacting)
- IRF3 (interferon regulatory factor 3)
- IWS1 (interacts with SUPT6H, CTD assembly factor 1)
- NCF1 (neutrophil cytosolic factor 1)
- NF2 (NF2, moesin-ezrin-radixin like (MERLIN) tumor suppressor)
- TBX3 (T-box transcription factor 3)
